# PMC4636226-pone.0141171.s004.xls-Genes Down mRNA-Unnamed 6

Organism: Homo sapiens
Source: Enrichr library Rummagene signatures
Set type: gene sets mined from supplementary tables of open-access papers
Resource: https://rummagene.com/

Labelled down (253):
PIGG TRAPPC14 GADD45A TXNRD2 SGSM2 HLA-DRB3 SLC12A6 TUBA4A SPG7 CDK10 EDC4 GTF3C1 PRRC2C MFSD11 KIF21B UBR4 TCIRG1 DDX17 PER1 PRPF38B DUS3L OGT OGA AP5Z1 CDK11A
TMEM63A ABCF3 ARFGAP1 SLC25A45 INPPL1 EIF2B5 JAK3 ATG9A MAPK8IP3 ATP13A1 DYNC1LI2 SMAD7 UHRF2 RGS2 HLA-DQB2 KDM3B USP19 PAN2 NCAPH2 USP11 IQSEC1 CFD CDK16 MYO15B AMPD2
TYK2 USP20 PLK3 PPAN-P2RY11 SOCS1 ITGA5 GET4 IVNS1ABP HLA-DQA2 SLC8B1 FANCA SPPL2B PCNX3 FASN GPR132 PWP2 BRD1 MUTYH MTSS1 HGS NAA16 CSNK1D RBM25 SUPV3L1 ACIN1
PGGHG TMEM259 SC5D DHX38 ABCD4 SLC7A5 CHD2 USP36 NBEAL2 RGS1 CHERP ZFYVE27 SREK1 KDM6B HIP1R CLASRP LMBR1L PRPF39 BMAL1 ATG4D TRMU FLYWCH1 CDK11B METRNL SEC14L2
SREBF1 SIN3B ATG16L1 HERC1 CHD1 DCAF8 AP2A2 LMF2 NOP2 UBA7 LONP1 DDX56 SRSF11 ABCG1 INTS1 SLC12A7 XAB2 ZSCAN18 CLK4 DCAF15 HLA-DQA1 IRF8 TAMALIN DIP2A RHOT2
MCRS1 NAPRT DGKA TUBGCP6 IL11RA QRICH1 ARHGEF7 SUN1 SCAP CASP8 LUC7L WDR74 TELO2 NFKB2 CD83 MAU2 DHX36 LZTR1 NEMF USP24 POLRMT CXXC1 DMTF1 PRP4K PLCG1
NR4A2 RGCC LEMD2 SRRT RASGRP2 CCNL2 SPSB3 ANKZF1 HLA-DQB1 ZC3H18 ARRDC2 POLG NLRC5 SLC5A6 POLR3E CXCR3 FAM76B USF1 ARHGEF18 CISH PLA2G6 HLA-DRB1 NLRP1 DPH1 PFKFB3
KMT2D SELENOO MAN2C1 NDST2 RSRP1 BBS2 HLA-DRB4 FCER1A CHORDC1 HLA-DRA SAFB2 SIK1 SYAP1 CDKN1A FBRSL1 TNFRSF25 MYBBP1A TCOF1 SAFB RABGGTA NR4A1 MMS19 GPR18 UBR5 ZMIZ2
ZBTB17 NFKBIZ SNRNP200 HLA-DRB5 SLA USP21 SFI1 SBNO2 SMG5 CARMIL2 SCAF1 DDX23 TPP2 FAM193B GCN1 PDE4B CTC1 FNBP4 ACTN1 ZNF276 SLC16A3 PPAN HNRNPH1 RUSF1 LFNG
PHRF1 FASTKD4 TECR HDAC10 SIRAL2 DENND4B HSPH1 OSGEP PILRB YJU2B DGKD NAXD PTCD3 TXNRD3 CORO7 MAFK TRABD RBM5 ABCA7 GGA3 COG1 SIDT1 ZC3H12D CNTRL SRRM2
ANAPC2 RNF44 PLCD1

Study: PMC4636226
